# ZNF284 (zinc finger protein 284)

Organism: Homo sapiens
Source: ChEA3 tissue library, adipose
Content: genes co-expressed with the factor in samples of this tissue

Co-expressed genes (300):
ZNF527, ZNF66, ZNF578, SPATA4, PCDHB1, RP4-569D19.5, UBTFL9, GJD2, RPS2P45, GPR35, RP11-628J14.1, FAM234B, SPATA17, RPS3AP46, PCNX2, SHOX, RAD51C, RP11-473P24.2, HMGN1P14, AC091493.1, RP11-43P5.1, KIAA1210, PAK3, RP11-93O17.2, MS4A10,
CELF4, BCDIN3D, ERCC4, MARVELD3, RP11-334E6.2, CTD-2062F14.2, CNKSR2, RIPPLY3, GPR85, CELF5, STRIP2, RPGRIP1, FGF18, SDC3, PGBD4, ZNF280B, LLNLF-187D8.1, DCLRE1C, PCDHB9, TOX4, RP11-350G24.2, CD47, CFAP157, GBP1P1, KCNJ3,
MIR1915HG, ELAVL3, ZNF70, CDC42SE1, COA6, GPATCH2, SLC30A7, RP11-480O10.2, CYCSP35, RSRC1, PPM1N, B3GAT2, RAD52, ZNF100, GRM3, SLX4IP, TRIM72, LANCL3, SLC60A2P1, PPIL6, HNF1B, SLITRK5, KBTBD7, PRRT2, TIAL1,
SHISA2, KXD1, CDKL1, MMACHC, FGF8, AFMID, CPEB1, STK31, ASB15, LRRC37A, RNASEH2B, EMX2, ALG14, GDPGP1, ZNF268, PIGX, CACNA1A, RP11-38O23.4, ZNF836, ZNF414, MIA2, KCNMB4, SYT12, CCNI2, CDH7,
LRRC4C, CTD-2369P2.10, INTS6, SYT14, MYO15A, MIMS1, RP5-994D16.11, PITX1, MPZL3, PARD6B, BTBD9, CCR4, C16orf54, SLC15A1, SLC25A48, MYOG, CTSLP2, DNMT3A, WNT3, ZNF333, ZNF652, ADH6, METTL2A, CPNE5, SLC26A4,
AC073055.2, TIMM50, ZNF688, NMD3, ANKS1B, DPF3, VRK3, SLC41A2, EFR3B, ZNF570, SKIDA1, FAM76A, DPP6, SYCP3, ZSWIM1, SENP2, TRIM59, CD3G, MYO3B, FAM110B, SUZ12P1, PPIAL4G, CNR2, GABBR2, ZNF546,
GINS4, ZBTB20, TBC1D7, AC000367.1, SRSF6, RBM41, PDGFA, WDR36, MEMO1, SAMD12, SERAC1, MARVELD2, HEPACAM, GRIN2A, RUNX3, SHROOM1, NTNG1, U2AF1L4, AMER3, MOGAT3, RND2, ZNG1E, OSBPL6, SCUBE1, PCSK6,
RP11-354K4.1, CEP41, NUDT6, PTGIR, LRRC69, MRPS23, TNFRSF13C, SCYL3, TTC39C, HAUS5, KCNMB1, ANK3, KAT8, CYP1A2, ARID3A, SRCIN1, RP11-217O12.1, KAT7, HINFP, MTHFD2P1, RIC3, DCUN1D3, ZDHHC2, HACE1, ONECUT2,
MAFF, TRIM41, BMPR1B, CHST5, SLC3A1, METTL9, WDR31, FBXO21, NPFFR1, SULT1A1, TBR1, IL5RA, MIXL1, OCLN, TRIM38, PDZD7, BROX, NPAS3, FAM110D, EYA1, RP11-113I24.1, RAB12, PIAS2, GCNT4, ZNF286B,
ADRB1, NCALD, VDAC1P8, TNFSF13B, RP11-229P13.2, CEBPZOS, ADNP, DR1, RP11-617J18.1, PCDH17, RBM23, PXMP4, EPPK1, SFI1, CDIN1, IFT88, ARL4A, EGLN3, FANK1, CNNM2, HSPA1B, MIR9-1HG, BTBD7P1, PRCP, APOBEC3D,
GPR157, KLLN, FBXL17, PPARA, HDAC9, PRRG3, EEF1A1P14, RP11-503N18.5, AL513523.1, AL513523.2, MS4A2, PRKN, SLC17A8, STAG2, ACVR2A, PAX1, EFCAB11, ETFBKMT, PLCE1, PLEKHA3, CD226, PIGR, COMMD4, CENPQ, ARHGAP44,
WDR43, TMEM144, RAD54L2, ACVR2B, DNASE1, PDE11A, CACNG2, SLC14A1, LIPH, B4GALT1, ZNF506, NCAM1, GCM1, MYO9A, TTLL5, ATP1B2, NHLRC2, FANCD2, PRLHR, ASAP1, KICS2, STX3, FGD1, CAMK2B, FMR1
